# ASCL2 (achaete-scute family bHLH transcription factor 2)

Organism: Homo sapiens
Source: TransmiR v3, literature

Repressed microRNAs (6):
- hsa-mir-200c: PMID 25371200
- hsa-mir-200b: PMID 25371200
- hsa-mir-223: MKN-1;NU16, Luciferase reporter assay; PMID 30106147
- hsa-mir-141: PMID 25371200
- hsa-mir-429: PMID 25371200
- hsa-mir-200a: PMID 25371200
